CASK (calcium/calmodulin dependent serine protein kinase)
Homo sapiens, KEA3, PhosphoSitePlus 2021 library

Content: substrates from PhosphoSitePlus

Substrates (2):
- CASK (calcium/calmodulin dependent serine protein kinase)
- NRXN1 (neurexin 1)
